Organism: Drosophila melanogaster
Source: FlyEnrichr library GO Biological Process GeneRIF Predicted zscore
Set type: genes predicted for the term from their co-expression with genes already linked to it

Genes (22):
glo, gro, MED24, Psi, Ephrin, pnut, alpha-Cat, Utx, PlexB, RhoGAPp190, tgo, Eph, Csp, Mad, AGO1, psq, Pc, exd, pod1, CtBP, Acn, chn

Gene set: positive regulation of protein dephosphorylation (GO:0035307)
